# Elevated expression in Late primary spermatocytes (cell type) (part 3 of 4)

Organism: Homo sapiens
Source: Human Protein Atlas

Genes, continued:
- PBK: (group enriched, 988.4 nCPM)
- SSUH2: (cell type enhanced, 50.5 nCPM)
- RNF17: (group enriched, 60.3 nCPM)
- PRMT2IP: (cell type enhanced, 87.7 nCPM)
- USP16: (cell type enhanced, 371.5 nCPM)
- CEP152: (cell type enhanced, 91.7 nCPM)
- CCDC24: (cell type enhanced, 78.7 nCPM)
- ENDOG: (cell type enhanced, 121.8 nCPM)
- SOFU1: (group enriched, 4.0 nCPM)
- GPANK1: (cell type enhanced, 95.8 nCPM)
- PCDHB15: (cell type enhanced, 12.4 nCPM)
- MEGF11 (multiple EGF like domains 11): (cell type enhanced, 69.6 nCPM)
- RNF32 (ring finger protein 32): (group enriched, 550.2 nCPM)
- HIGD2B: (group enriched, 41.4 nCPM)
- ZKSCAN8P1: (cell type enhanced, 7.8 nCPM)
- SKA1: (cell type enhanced, 1.2 nCPM)
- KRABD1: (cell type enriched, 5.6 nCPM)
- GGN: (group enriched, 578.2 nCPM)
- DNAI1: (cell type enhanced, 155.1 nCPM)
- FAM135B: (cell type enhanced, 226.0 nCPM)
- C1orf87: (group enriched, 135.1 nCPM)
- LRRC24: (cell type enhanced, 27.8 nCPM)
- RGSL1: (group enriched, 137.2 nCPM)
- ODAD3: (cell type enhanced, 24.6 nCPM)
- CDKN2A: (cell type enhanced, 158.1 nCPM)
- PKDREJ: (cell type enhanced, 12.8 nCPM)
- SYCP3: (cell type enhanced, 283.0 nCPM)
- RBM7: (cell type enhanced, 9.5 nCPM)
- REEP3: (cell type enhanced, 471.2 nCPM)
- MAP7D3: (cell type enhanced, 126.9 nCPM)
- IK: (cell type enhanced, 731.6 nCPM)
- SPAM1: (group enriched, 116.7 nCPM)
- WNT1: (cell type enhanced, 2.3 nCPM)
- OSER1: (cell type enhanced, 609.7 nCPM)
- SMCO2: (cell type enhanced, 15.2 nCPM)
- GINS3: (cell type enhanced, 99.8 nCPM)
- PLEKHO1: (cell type enhanced, 292.1 nCPM)
- TBPL1: (cell type enhanced, 1117.5 nCPM)
- NDUFB6: (cell type enhanced, 689.1 nCPM)
- PDE6D: (cell type enhanced, 417.2 nCPM)
- PACRGL: (cell type enhanced, 229.4 nCPM)
- KLK15: (cell type enhanced, 17.6 nCPM)
- CFAP141: (group enriched, 207.1 nCPM)
- SLC6A16: (cell type enhanced, 252.0 nCPM)
- TSACC (TSSK6 activating cochaperone): (cell type enhanced, 7373.3 nCPM)
- CYLC2: (cell type enhanced, 908.7 nCPM)
- LYZL4: (group enriched, 269.5 nCPM)
- ZNF473: (cell type enhanced, 123.4 nCPM)
- SIRT4: (cell type enhanced, 42.1 nCPM)
- H1-8: (group enriched, 119.4 nCPM)
- C1orf185: (group enriched, 419.9 nCPM)
- GPR63: (cell type enhanced, 52.6 nCPM)
- ZNF479: (group enriched, 37.4 nCPM)
- SUPT20H: (cell type enhanced, 528.7 nCPM)
- SH3GLB1: (cell type enhanced, 954.3 nCPM)
- RMP24: (cell type enhanced, 270.7 nCPM)
- YPEL1: (group enriched, 1129.3 nCPM)
- COXFA4L3: (cell type enhanced, 1075.0 nCPM)
- DNAH17: (cell type enhanced, 58.8 nCPM)
- LOX: (cell type enhanced, 32.7 nCPM)
- OR6F1: (group enriched, 9.7 nCPM)
- IFT70A: (cell type enhanced, 122.7 nCPM)
- RNF113B: (cell type enriched, 202.7 nCPM)
- NDUFAF1: (cell type enhanced, 159.3 nCPM)
- ADCY10: (group enriched, 88.3 nCPM)
- TXNDC8 (thioredoxin domain containing 8): (cell type enhanced, 227.1 nCPM)
- ZNF675: (cell type enhanced, 111.7 nCPM)
- GINS1: (cell type enhanced, 74.0 nCPM)
- PPP1R36: (group enriched, 389.9 nCPM)
- TP53I3: (cell type enhanced, 176.1 nCPM)
- TMA16: (cell type enhanced, 227.5 nCPM)
- SVIP: (cell type enhanced, 751.6 nCPM)
- FTCD: (cell type enhanced, 127.7 nCPM)
- CEP162 (centrosomal protein 162): (cell type enhanced, 187.7 nCPM)
- FREY1: (group enriched, 197.9 nCPM)
- C5orf46: (cell type enhanced, 88.2 nCPM)
- KATNB1: (cell type enhanced, 135.2 nCPM)
- RLN2: (cell type enhanced, 29.5 nCPM)
- PPP3R2: (group enriched, 3.8 nCPM)
- ATP23: (group enriched, 82.6 nCPM)
- NDRG3: (cell type enhanced, 419.0 nCPM)
- NLRP14: (cell type enhanced, 4.0 nCPM)
- POP4 (POP4 ribonuclease P/MRP subunit): (cell type enhanced, 121.8 nCPM)
- RAE1: (cell type enhanced, 384.8 nCPM)
- PCDHB6: (group enriched, 25.9 nCPM)
- C1orf56: (cell type enhanced, 751.2 nCPM)
- POLB: (cell type enhanced, 137.5 nCPM)
- BMERB1: (cell type enhanced, 62.4 nCPM)
- PRR19 (proline rich 19): (cell type enhanced, 39.6 nCPM)
- ANKRD55 (ankyrin repeat domain 55): (cell type enhanced, 178.6 nCPM)
- ZNF544: (cell type enhanced, 38.1 nCPM)
- C2orf78: (group enriched, 43.8 nCPM)
- LIM2: (cell type enhanced, 1.4 nCPM)
- DNAJB9: (cell type enhanced, 292.0 nCPM)
- RUMY4: (cell type enhanced, 14.9 nCPM)
- ZNF99: (cell type enhanced, 10.5 nCPM)
- FSIP2: (cell type enhanced, 396.9 nCPM)
- SLC1A6: (cell type enhanced, 48.4 nCPM)
- BUB3: (cell type enhanced, 279.3 nCPM)
- TSSK4: (group enriched, 121.7 nCPM)
- ZNRD2: (cell type enhanced, 188.0 nCPM)
- CRYGD: (cell type enhanced, 2.6 nCPM)
- IL5: (cell type enhanced, 37.8 nCPM)
- DYNLT2: (group enriched, 316.8 nCPM)
- FAM237A: (group enriched, 8.3 nCPM)
- PFDN4: (cell type enhanced, 409.5 nCPM)
- SPATA33: (cell type enhanced, 1101.7 nCPM)
- ENSG00000260643: (group enriched, 1.8 nCPM)
- FEN1: (cell type enhanced, 1.8 nCPM)
- RUMY2: (cell type enhanced, 32.1 nCPM)
- SRPK1: (cell type enhanced, 437.4 nCPM)
- VWA3B: (cell type enhanced, 230.0 nCPM)
- OR51L1: (cell type enhanced, 1.6 nCPM)
- SLC25A28 (solute carrier family 25 member 28): (cell type enhanced, 178.6 nCPM)
- KDELR2: (group enriched, 486.9 nCPM)
- DKKL1: (group enriched, 1665.2 nCPM)
- ZFP91: (cell type enhanced, 7.6 nCPM)
- FAM53B: (cell type enhanced, 10.7 nCPM)
- NOL4: (cell type enhanced, 279.7 nCPM)
- NDUFB3 (NADH:ubiquinone oxidoreductase subunit B3): (cell type enhanced, 487.3 nCPM)
- NBPF4: (cell type enhanced, 8.5 nCPM)
- ARV1: (cell type enhanced, 211.9 nCPM)
- GOT1L1: (group enriched, 83.0 nCPM)
- C15orf61: (group enriched, 546.9 nCPM)
- SPATA22: (cell type enhanced, 996.0 nCPM)
- ELAVL1: (cell type enhanced, 250.3 nCPM)
- DMP1: (cell type enhanced, 1.7 nCPM)
- FAM177A1: (cell type enhanced, 634.9 nCPM)
- TSBP1: (cell type enhanced, 63.3 nCPM)
- DEUP1: (cell type enhanced, 337.8 nCPM)
- KDM4D: (cell type enhanced, 244.9 nCPM)
- CIMAP1A: (group enriched, 61.1 nCPM)
- DEPDC7: (cell type enhanced, 150.8 nCPM)
- BSCL2: (cell type enhanced, 7.0 nCPM)
- NUDT11: (cell type enhanced, 14.9 nCPM)
- ABCC12 (ATP binding cassette subfamily C member 12): (cell type enhanced, 15.3 nCPM)
- SVBP: (cell type enhanced, 207.3 nCPM)
- AK8: (cell type enhanced, 99.9 nCPM)
- FAM186A: (group enriched, 187.8 nCPM)
- TEX30: (cell type enhanced, 979.3 nCPM)
- NDUFA7: (group enriched, 16.7 nCPM)
- RTKN2: (cell type enhanced, 310.3 nCPM)
- KNL1: (cell type enhanced, 92.9 nCPM)
- U2AF1L4: (cell type enhanced, 32.0 nCPM)
- EPYC: (cell type enhanced, 1.1 nCPM)
- NUP88: (cell type enhanced, 244.5 nCPM)
- USP29: (cell type enhanced, 6.2 nCPM)
- TTC23L: (cell type enhanced, 234.4 nCPM)
- PRRX2: (cell type enhanced, 45.3 nCPM)
- SEL1L2: (cell type enhanced, 196.1 nCPM)
- CNTRL: (cell type enhanced, 401.9 nCPM)
- TMEM202: (group enriched, 150.0 nCPM)
- SPDYA: (cell type enhanced, 337.1 nCPM)
- CLDND2: (group enriched, 282.8 nCPM)
- GSTM3 (glutathione S-transferase mu 3): (group enriched, 3268.9 nCPM)
- COMP: (cell type enhanced, 56.7 nCPM)
- DUSP19: (cell type enhanced, 32.2 nCPM)
- MRPL17: (cell type enhanced, 136.1 nCPM)
- C1orf94: (group enriched, 107.8 nCPM)
- PPP3R1: (cell type enhanced, 7.2 nCPM)
- ENSG00000267001: (cell type enhanced, 2.8 nCPM)
- CCT4: (cell type enhanced, 573.5 nCPM)
- KRTAP5-10: (cell type enhanced, 3.5 nCPM)
- FAAP24: (cell type enhanced, 42.2 nCPM)
- SAMD13 (sterile alpha motif domain containing 13): (cell type enhanced, 54.5 nCPM)
- NLRP4: (cell type enhanced, 15.5 nCPM)
- ACR: (group enriched, 22.3 nCPM)
- C1orf216: (cell type enhanced, 24.8 nCPM)
- CFAP53: (group enriched, 1365.9 nCPM)
- RNF114: (group enriched, 1601.8 nCPM)
- CCDC38: (cell type enhanced, 253.3 nCPM)
- REXO5: (cell type enhanced, 1453.5 nCPM)
- PTTG1IP2: (group enriched, 50.3 nCPM)
- HJURP: (cell type enhanced, 58.7 nCPM)
- CCDC88A: (cell type enhanced, 485.1 nCPM)
- BCL2L14: (cell type enhanced, 40.4 nCPM)
- ELAVL2: (cell type enhanced, 89.5 nCPM)
- SPATA31C1: (cell type enhanced, 18.4 nCPM)
- JHY: (cell type enhanced, 132.3 nCPM)
- ANKRD61: (group enriched, 41.9 nCPM)
- SAYSD1: (cell type enhanced, 427.7 nCPM)
- HCFC2: (cell type enhanced, 334.5 nCPM)
- TACC3: (cell type enhanced, 224.2 nCPM)
- ZPBP (zona pellucida binding protein): (cell type enhanced, 1733.7 nCPM)
- SESN3: (cell type enhanced, 363.7 nCPM)
- CATSPERZ: (cell type enhanced, 22.1 nCPM)
- TIPIN: (cell type enhanced, 96.1 nCPM)
- MTRF1L (mitochondrial translation release factor 1 like): (cell type enhanced, 74.4 nCPM)
- ADSS1: (cell type enhanced, 297.4 nCPM)
- LRRC34: (cell type enhanced, 264.6 nCPM)
- CMTM2 (CKLF like MARVEL transmembrane domain containing 2): (cell type enhanced, 4321.6 nCPM)
- AHCY: (cell type enhanced, 53.9 nCPM)
- CDKL3: (cell type enhanced, 53.6 nCPM)
- COA5: (cell type enhanced, 147.4 nCPM)
- STYX: (cell type enhanced, 147.6 nCPM)
- PCDHB5: (cell type enriched, 57.8 nCPM)
- APH1B: (group enriched, 2367.8 nCPM)
- BTG4: (cell type enhanced, 146.5 nCPM)
- CCDC90B: (cell type enhanced, 510.1 nCPM)
- GLT8D2: (cell type enhanced, 37.6 nCPM)
- CCDC34: (cell type enhanced, 606.6 nCPM)
- ANKMY1: (cell type enhanced, 169.5 nCPM)
- RAD21L1: (group enriched, 58.9 nCPM)
- TSN: (cell type enhanced, 224.4 nCPM)
- KLHL7 (kelch like family member 7): (cell type enhanced, 295.8 nCPM)
- RBMXL2 (RBMX like 2): (group enriched, 316.8 nCPM)
- RBM44: (cell type enhanced, 29.2 nCPM)
- ZNF578: (cell type enhanced, 35.6 nCPM)
- EMC6: (cell type enhanced, 238.0 nCPM)
- MGAT4D: (cell type enhanced, 184.1 nCPM)
- TEKT1: (cell type enhanced, 301.7 nCPM)
- POLR3D: (cell type enhanced, 74.1 nCPM)
- SWT1: (cell type enhanced, 239.8 nCPM)
- RFPL4A: (cell type enhanced, 1.3 nCPM)
- DPYSL4: (cell type enhanced, 11.6 nCPM)
- FAHD2B: (group enriched, 120.2 nCPM)
- GPR137: (cell type enhanced, 315.7 nCPM)
- FEZF1: (cell type enhanced, 20.1 nCPM)
- COPRS: (cell type enhanced, 981.8 nCPM)
- SURF2: (cell type enhanced, 470.6 nCPM)
- SNW1: (cell type enhanced, 305.0 nCPM)
- INSL6: (cell type enhanced, 136.0 nCPM)
- AP2B1: (cell type enhanced, 613.2 nCPM)
- AP4M1: (cell type enhanced, 81.7 nCPM)
- ZNF20: (cell type enhanced, 30.2 nCPM)
- SLC7A3: (cell type enhanced, 7.5 nCPM)
- ENSG00000255639: (cell type enhanced, 22.6 nCPM)
- ZMYND15: (group enriched, 156.4 nCPM)
- NOL4L: (cell type enhanced, 181.7 nCPM)
- OR56A3: (cell type enhanced, 4.6 nCPM)
- DALRD3 (DALR anticodon binding domain containing 3): (cell type enhanced, 243.0 nCPM)
- RFPL1: (group enriched, 2.8 nCPM)
- LACTB: (cell type enhanced, 151.9 nCPM)
- MORN2: (cell type enhanced, 1510.3 nCPM)
- ERFE: (group enriched, 67.9 nCPM)
- YAE1: (cell type enhanced, 108.9 nCPM)
- SCCPDH: (group enriched, 2111.7 nCPM)
- CTNNBL1: (cell type enhanced, 279.0 nCPM)
- REC114: (group enriched, 347.9 nCPM)
- WBP11: (cell type enhanced, 278.9 nCPM)
- RTN4RL2: (cell type enhanced, 19.3 nCPM)
- AMZ2: (cell type enhanced, 550.6 nCPM)
- COA8: (cell type enhanced, 116.3 nCPM)
- CBARP: (cell type enhanced, 147.6 nCPM)
- CCDC117: (cell type enhanced, 86.8 nCPM)
- PPP2R1B (protein phosphatase 2 scaffold subunit Abeta): (cell type enhanced, 359.8 nCPM)
- MDH1B: (cell type enhanced, 347.9 nCPM)
- PMS1: (cell type enhanced, 327.1 nCPM)
- SH3GL3: (cell type enhanced, 249.4 nCPM)
- SPACA1: (group enriched, 660.9 nCPM)
- DNAI3: (cell type enhanced, 148.8 nCPM)
- LYPD4: (group enriched, 622.8 nCPM)
- LYAR: (cell type enriched, 1609.5 nCPM)
- CCDC112: (cell type enhanced, 324.3 nCPM)
- POC1A: (cell type enhanced, 66.0 nCPM)
- GCSAML: (cell type enhanced, 29.9 nCPM)
- IGFL2: (cell type enhanced, 7.1 nCPM)
- SPCS1: (cell type enhanced, 860.6 nCPM)
- TLCD3B: (cell type enhanced, 190.6 nCPM)
- KLHL12: (cell type enhanced, 103.8 nCPM)
- PFDN6: (cell type enhanced, 192.8 nCPM)
- KIF17: (cell type enhanced, 35.2 nCPM)
- ANLN (anillin, actin binding protein): (cell type enhanced, 95.5 nCPM)
- EEF1AKMT4 (EEF1A lysine methyltransferase 4): (cell type enhanced, 4.7 nCPM)
- WFDC3: (cell type enhanced, 288.5 nCPM)
- NAGK: (cell type enhanced, 180.1 nCPM)
- LOXHD1: (cell type enhanced, 89.8 nCPM)
- ADAM18: (cell type enriched, 201.9 nCPM)
- SHE: (cell type enhanced, 33.3 nCPM)
- TIMD4: (cell type enhanced, 655.7 nCPM)
- STYXL1: (cell type enhanced, 116.2 nCPM)
- C20orf96: (cell type enhanced, 153.5 nCPM)
- UTS2B: (cell type enhanced, 23.6 nCPM)
- NDUFS7: (cell type enhanced, 538.1 nCPM)
- ZCRB1: (cell type enhanced, 959.6 nCPM)
- KLF14: (cell type enhanced, 2.5 nCPM)
- KLHL10: (cell type enhanced, 223.7 nCPM)
- ORMDL2: (cell type enhanced, 215.4 nCPM)
- SPATA9: (group enriched, 325.4 nCPM)
- C12orf60: (cell type enhanced, 293.4 nCPM)
- HGH1 (HGH1 cochaperone): (cell type enhanced, 28.2 nCPM)
- DYNC2LI1: (cell type enhanced, 330.9 nCPM)
- CFAP276: (cell type enhanced, 1784.3 nCPM)
- NAA60: (cell type enhanced, 14.8 nCPM)
- ANKRD18B: (cell type enhanced, 23.7 nCPM)
- MBD3L1: (group enriched, 249.9 nCPM)
- NCBP2L: (cell type enhanced, 45.3 nCPM)
- ZNF461 (zinc finger protein 461): (cell type enhanced, 49.3 nCPM)
- DDI1: (cell type enhanced, 259.4 nCPM)
- TJP3: (cell type enhanced, 321.5 nCPM)
- CENPN: (cell type enhanced, 55.0 nCPM)
- CCDC150: (cell type enhanced, 83.2 nCPM)
- POLR2D: (cell type enhanced, 62.5 nCPM)
- SOX30: (cell type enhanced, 180.8 nCPM)
- PPP1R7: (cell type enhanced, 860.1 nCPM)
- FAM47E (family with sequence similarity 47 member E): (cell type enhanced, 15.4 nCPM)
- ZSCAN31: (cell type enhanced, 97.2 nCPM)
- CCDC182: (group enriched, 158.0 nCPM)
- CEP15: (cell type enhanced, 196.3 nCPM)
- SPMIP10: (cell type enhanced, 104.0 nCPM)
- CARTPT: (group enriched, 93.9 nCPM)
- SLIRP (SRA stem-loop interacting RNA binding protein): (cell type enhanced, 950.6 nCPM)
- CYP2R1: (cell type enhanced, 105.8 nCPM)
- BRDT: (group enriched, 1641.7 nCPM)
- KIF23 (kinesin family member 23): (cell type enhanced, 60.8 nCPM)
- C5orf47: (cell type enhanced, 214.0 nCPM)
- MIS12: (cell type enhanced, 95.4 nCPM)
- GOLGA6C: (group enriched, 24.1 nCPM)
- MTNAP1: (group enriched, 191.9 nCPM)
- EMC7: (cell type enhanced, 324.3 nCPM)
- MED7 (mediator complex subunit 7): (cell type enhanced, 16.1 nCPM)
- UBE2U: (group enriched, 174.4 nCPM)
- FIP1L1: (cell type enhanced, 118.1 nCPM)
- SPATA31F1: (group enriched, 52.9 nCPM)
- LRRC63 (leucine rich repeat containing 63): (cell type enhanced, 75.6 nCPM)
- PLD6: (cell type enhanced, 26.4 nCPM)
- ATAT1: (cell type enhanced, 17.7 nCPM)
- DHRS9 (dehydrogenase/reductase 9): (cell type enhanced, 112.6 nCPM)
- UTP18: (cell type enhanced, 201.7 nCPM)
- MYO3A: (cell type enhanced, 129.1 nCPM)
- DTL: (cell type enhanced, 59.5 nCPM)
- EMC2: (cell type enhanced, 286.7 nCPM)
- C6orf120: (cell type enhanced, 81.2 nCPM)
- H2AB1: (cell type enhanced, 18.4 nCPM)
- OR8G1: (group enriched, 13.2 nCPM)
- CENPS-CORT: (group enriched, 67.4 nCPM)
- EXOSC9 (exosome component 9): (cell type enhanced, 313.4 nCPM)
- ARL14EP: (cell type enhanced, 206.1 nCPM)
- KRT72: (group enriched, 100.8 nCPM)
- ARHGAP28: (cell type enhanced, 254.5 nCPM)
- UPF3A: (cell type enhanced, 708.4 nCPM)
- VCX3B: (cell type enhanced, 36.3 nCPM)
- DENND2D: (cell type enhanced, 76.9 nCPM)
- LRRCC1: (cell type enhanced, 389.0 nCPM)
- CCDC110: (group enriched, 1619.1 nCPM)
- TDRKH: (cell type enhanced, 46.6 nCPM)
- GLIPR1L1: (cell type enhanced, 503.2 nCPM)
- MORN1 (MORN repeat containing 1): (cell type enhanced, 62.3 nCPM)
- C6orf118: (cell type enhanced, 119.0 nCPM)
- NDUFA8: (cell type enhanced, 791.3 nCPM)
- CATSPERQ (catsper channel auxiliary subunit theta): (cell type enhanced, 3.2 nCPM)
- PAIP2B: (cell type enhanced, 158.9 nCPM)
- SLC25A19: (cell type enhanced, 171.0 nCPM)
- CLXN: (group enriched, 227.1 nCPM)
- ETDA: (group enriched, 53.2 nCPM)
- IL21 (interleukin 21): (cell type enhanced, 8.7 nCPM)
- PABPC1: (cell type enhanced, 2561.9 nCPM)
- DZIP1: (group enriched, 525.4 nCPM)
- CENPVL3: (cell type enhanced, 1.1 nCPM)
- MRPL42: (cell type enhanced, 598.0 nCPM)
- FKBP1A: (cell type enhanced, 25.6 nCPM)
- RXFP2: (cell type enhanced, 8.0 nCPM)
- PKIG: (cell type enhanced, 366.9 nCPM)
- CCDC86: (cell type enhanced, 127.5 nCPM)
- DEF6: (cell type enhanced, 97.2 nCPM)
- KHDRBS3 (KH RNA binding domain containing, signal transduction associated 3): (cell type enhanced, 548.5 nCPM)
- C1orf105: (group enriched, 269.2 nCPM)
- DECR1: (cell type enhanced, 432.8 nCPM)
- STK16: (cell type enhanced, 85.3 nCPM)
- GFUS: (cell type enhanced, 70.4 nCPM)
- ENSG00000251012: (group enriched, 88.5 nCPM)
- CFAP221: (cell type enhanced, 203.2 nCPM)
- ZFHX2: (cell type enhanced, 63.2 nCPM)
- XRCC2: (cell type enhanced, 21.9 nCPM)
- ZNF263: (cell type enhanced, 64.1 nCPM)
- ZNF695: (cell type enhanced, 1.1 nCPM)
- MMP20: (group enriched, 77.3 nCPM)
- GGA1: (cell type enhanced, 238.7 nCPM)
- LYZL2: (group enriched, 506.3 nCPM)
- PMIS2: (group enriched, 12.0 nCPM)
- CTAGE9: (cell type enriched, 22.4 nCPM)
- C1GALT1C1L (C1GALT1 specific chaperone 1 like): (cell type enhanced, 17.2 nCPM)
- CATSPERT (catsper channel auxiliary subunit tau): (cell type enhanced, 399.1 nCPM)
- CCDC154: (cell type enhanced, 49.0 nCPM)
- SIRPG: (cell type enhanced, 61.3 nCPM)
- TRAPPC12: (cell type enhanced, 161.6 nCPM)
- CCER1: (group enriched, 395.5 nCPM)
- SNAPC1: (cell type enhanced, 150.1 nCPM)
- SERPINB6: (cell type enhanced, 595.8 nCPM)
- SPEGNB: (cell type enhanced, 2.6 nCPM)
- CFAP74: (cell type enhanced, 26.9 nCPM)
- PDRG1: (cell type enhanced, 92.9 nCPM)
- CATSPER1: (cell type enhanced, 36.9 nCPM)
- ODAD2: (cell type enhanced, 352.9 nCPM)
- C9orf153: (group enriched, 261.2 nCPM)
- RBM46: (group enriched, 118.2 nCPM)
- PEX11G: (cell type enhanced, 67.2 nCPM)
- CIRSR: (cell type enhanced, 560.4 nCPM)
- CCDC89: (group enriched, 363.9 nCPM)
- TMEM183A: (cell type enhanced, 117.1 nCPM)
- FOXD1: (cell type enhanced, 7.0 nCPM)
- MRPL51: (cell type enhanced, 1345.7 nCPM)
- ADAM2: (cell type enriched, 139.8 nCPM)
- ASB4: (cell type enhanced, 26.2 nCPM)
- SLC9C1: (cell type enhanced, 21.0 nCPM)
- CCDC174: (cell type enhanced, 158.1 nCPM)
- RAB5C: (cell type enhanced, 22.7 nCPM)
- ACRBP: (group enriched, 1163.0 nCPM)
- PEX13: (cell type enhanced, 161.8 nCPM)
- EFCAB11: (group enriched, 281.8 nCPM)
- CEP135: (cell type enhanced, 105.6 nCPM)
- CNTD1: (cell type enhanced, 181.0 nCPM)
- MROH5: (cell type enhanced, 46.7 nCPM)
- LYRM7: (cell type enhanced, 252.0 nCPM)
- HSBP1: (cell type enhanced, 854.2 nCPM)
- TPTE: (cell type enhanced, 4.4 nCPM)
- FOXB1: (cell type enhanced, 36.1 nCPM)
- ZNF563: (cell type enhanced, 156.0 nCPM)
- ZNF555: (group enriched, 57.6 nCPM)
- PCDH8: (cell type enhanced, 5.5 nCPM)
- TP53RK: (cell type enhanced, 227.4 nCPM)
- DDX43: (cell type enhanced, 62.3 nCPM)
- FAM209B: (group enriched, 552.7 nCPM)
- TDRD12: (cell type enhanced, 46.8 nCPM)
- LIPT2: (cell type enhanced, 79.6 nCPM)
- OSGIN2: (cell type enhanced, 154.9 nCPM)
- DNAJC15: (cell type enhanced, 731.9 nCPM)
- DEPDC1: (cell type enhanced, 90.0 nCPM)
- TEAD2: (cell type enhanced, 35.8 nCPM)
- ASTE1: (cell type enhanced, 42.9 nCPM)
- STAMBPL1: (cell type enhanced, 88.7 nCPM)
- MFF: (group enriched, 1010.9 nCPM)
- SPANXN3: (group enriched, 332.3 nCPM)
- C13orf46: (cell type enhanced, 4.6 nCPM)
- TGIF2LY: (group enriched, 20.6 nCPM)
- INA: (cell type enhanced, 46.5 nCPM)
- DHX58: (cell type enhanced, 44.5 nCPM)
- SMIM45: (cell type enhanced, 17.2 nCPM)
- CFAP92 (cilia and flagella associated protein 92 (putative)): (cell type enhanced, 204.5 nCPM)
- AGBL3: (cell type enhanced, 169.9 nCPM)
- PSMD4: (cell type enhanced, 534.5 nCPM)
- LZIC: (cell type enhanced, 345.7 nCPM)
- FGF4: (cell type enhanced, 2.4 nCPM)
- LRRC3B: (cell type enhanced, 133.0 nCPM)
- DNAH8: (cell type enhanced, 85.4 nCPM)
- H1-6 (H1.6 linker histone, cluster member): (cell type enhanced, 1.7 nCPM)
- SPMIP2: (group enriched, 349.5 nCPM)
- GOLGA8K: (group enriched, 10.2 nCPM)
- RPL10L: (group enriched, 892.1 nCPM)
- MRAP: (cell type enhanced, 18.0 nCPM)
- C22orf31: (cell type enhanced, 23.7 nCPM)
- CCT8L2: (group enriched, 71.1 nCPM)
- B9D1: (cell type enhanced, 334.1 nCPM)
- CNNM1: (cell type enhanced, 50.2 nCPM)
- OR2J3 (olfactory receptor family 2 subfamily J member 3): (group enriched, 5.9 nCPM)
- ETFRF1: (cell type enhanced, 714.0 nCPM)
- EEF1AKMT2: (cell type enhanced, 35.1 nCPM)
- SPATA4: (group enriched, 1446.1 nCPM)
- SLC47A1: (cell type enhanced, 175.8 nCPM)
- DXO: (group enriched, 176.7 nCPM)
- DNAJC30: (cell type enhanced, 133.2 nCPM)
- PRR23A (proline rich 23A): (cell type enhanced, 3.8 nCPM)
- ERMARD: (cell type enhanced, 52.1 nCPM)
- POLL: (cell type enhanced, 71.0 nCPM)
- WASHC3: (group enriched, 702.6 nCPM)
- AQP11: (cell type enhanced, 86.0 nCPM)
- TEX22: (group enriched, 245.2 nCPM)
- FLACC1: (cell type enhanced, 124.3 nCPM)
- SYCP2L: (cell type enhanced, 29.3 nCPM)
- SOSTDC1 (sclerostin domain containing 1): (cell type enhanced, 9.1 nCPM)
- CENPS: (cell type enhanced, 29.6 nCPM)
- MPC2: (cell type enhanced, 2120.2 nCPM)
- TMEM86A: (cell type enhanced, 18.6 nCPM)
- ITGAE: (cell type enhanced, 210.1 nCPM)
- HAUS6: (cell type enhanced, 92.2 nCPM)
- GPR156: (cell type enhanced, 21.5 nCPM)
- LRRIQ3: (cell type enhanced, 474.9 nCPM)
- POM121L2 (POM121 transmembrane nucleoporin like 2): (group enriched, 21.9 nCPM)
- SAP18: (cell type enhanced, 1512.9 nCPM)
- ALLC: (cell type enhanced, 93.4 nCPM)
- MRPL47 (mitochondrial ribosomal protein L47): (cell type enhanced, 728.5 nCPM)
- SPATA17: (group enriched, 1029.0 nCPM)
- C9orf40: (cell type enhanced, 36.7 nCPM)
- SLC7A7 (solute carrier family 7 member 7): (cell type enhanced, 82.4 nCPM)
- SPAG4: (cell type enhanced, 67.3 nCPM)
- CNTROB: (cell type enhanced, 47.5 nCPM)
- UBE2J2: (cell type enhanced, 452.6 nCPM)
- MRPL43: (cell type enhanced, 484.7 nCPM)
- DNAJB4 (DnaJ heat shock protein family (Hsp40) member B4): (cell type enhanced, 32.7 nCPM)
- CDK20: (cell type enhanced, 45.5 nCPM)
- IZUMO4: (group enriched, 2332.3 nCPM)
- FAM81B: (cell type enhanced, 323.4 nCPM)
- ZPR1: (group enriched, 204.7 nCPM)
- C2orf42: (cell type enhanced, 216.7 nCPM)
- SERP2: (cell type enhanced, 191.0 nCPM)
- LMNB2: (cell type enhanced, 128.8 nCPM)
- KNSTRN: (group enriched, 260.5 nCPM)
- TNFAIP6 (TNF alpha induced protein 6): (cell type enhanced, 202.7 nCPM)
- CFAP45: (cell type enhanced, 211.1 nCPM)
- SLC25A52: (group enriched, 58.2 nCPM)
- CFAP97: (cell type enhanced, 462.2 nCPM)
- RGPD3: (cell type enhanced, 23.7 nCPM)
- RPF1: (cell type enhanced, 197.3 nCPM)
- CAPSL: (cell type enhanced, 121.1 nCPM)
- SSNA1: (cell type enhanced, 426.4 nCPM)
- ST7L: (cell type enhanced, 218.8 nCPM)
- CCDC192: (cell type enhanced, 259.6 nCPM)
- ITGB3BP: (cell type enhanced, 322.3 nCPM)
- PPP1R2: (cell type enhanced, 466.4 nCPM)
- CCDC15: (cell type enhanced, 74.1 nCPM)
- RTP2: (cell type enhanced, 15.8 nCPM)
- ARPC5L: (cell type enhanced, 496.5 nCPM)
- PRMT8 (protein arginine methyltransferase 8): (cell type enhanced, 32.6 nCPM)
- TUBG1: (cell type enhanced, 424.4 nCPM)
- CCDC42: (cell type enriched, 623.5 nCPM)
- RSPH6A: (group enriched, 157.3 nCPM)
- RNFT1: (cell type enhanced, 440.2 nCPM)
- MEIG1 (meiosis/spermiogenesis associated 1): (cell type enhanced, 164.3 nCPM)
- ACYP1: (cell type enhanced, 134.9 nCPM)
- PFKP: (cell type enhanced, 241.3 nCPM)
- ENSG00000285982: (cell type enhanced, 86.5 nCPM)
- CCDC62 (coiled-coil domain containing 62): (group enriched, 609.9 nCPM)
- LETM2: (cell type enhanced, 131.6 nCPM)
- LY6G5C: (cell type enhanced, 2.2 nCPM)
- CZIB: (cell type enhanced, 167.3 nCPM)
- BUD13: (cell type enhanced, 62.2 nCPM)
- GOT1: (cell type enhanced, 304.7 nCPM)
- POPDC1: (cell type enhanced, 57.0 nCPM)
- C18orf54 (chromosome 18 open reading frame 54): (cell type enhanced, 92.0 nCPM)
- ARRDC5: (cell type enhanced, 167.2 nCPM)
- ENSG00000285880: (cell type enhanced, 1.3 nCPM)
- PHF7: (cell type enhanced, 3496.6 nCPM)
- LIN7A (lin-7 cell polarity scaffold A): (cell type enhanced, 198.9 nCPM)
- ATP1A4 (ATPase Na+/K+ transporting subunit alpha 4): (cell type enhanced, 56.7 nCPM)
- C19orf67: (group enriched, 9.6 nCPM)
- PAPOLB: (cell type enhanced, 1.2 nCPM)
- MAGEB18: (cell type enhanced, 2.1 nCPM)
- ENSG00000268465: (cell type enhanced, 6.1 nCPM)
- ZC3H14: (group enriched, 915.7 nCPM)
- PPP1R42: (cell type enhanced, 283.2 nCPM)
- QRICH2: (cell type enhanced, 27.5 nCPM)
- ZNF692: (cell type enhanced, 76.3 nCPM)
- RHBDD2 (rhomboid domain containing 2): (cell type enhanced, 178.5 nCPM)
- WDR93: (cell type enhanced, 137.0 nCPM)
- SPA17: (group enriched, 1868.7 nCPM)
- CCT2: (cell type enhanced, 1325.4 nCPM)
- OR2L2: (cell type enhanced, 5.0 nCPM)
